Cdk4 inhibitor
Homo sapiens, Probes & Drugs

Targets (19):
- EIF2AK2 (eukaryotic translation initiation factor 2 alpha kinase 2): biochemical pActivity 5.22
- CAMK2A (calcium/calmodulin dependent protein kinase II alpha): biochemical pActivity 6.03
- CDK1 (cyclin dependent kinase 1): inhibitor; biochemical pActivity 5.68
- CCNB3 (cyclin B3): biochemical pActivity 5.68
- CAMK2D (calcium/calmodulin dependent protein kinase II delta): biochemical pActivity 4.91
- CDK2 (cyclin dependent kinase 2): biochemical pActivity 6.73
- CCNB2 (cyclin B2): biochemical pActivity 5.68
- CCNE1 (cyclin E1): biochemical pActivity 6.28
- CCNB1 (cyclin B1): biochemical pActivity 5.68; cellular pActivity 5.82
- CCNA2 (cyclin A2): biochemical pActivity 6.73
- CAMK2G (calcium/calmodulin dependent protein kinase II gamma): biochemical pActivity 4.91
- CDK9 (cyclin dependent kinase 9): cellular pActivity 5.4
- CCND1 (cyclin D1): biochemical pActivity 7.12; cellular pActivity 7.04
- CCNE2 (cyclin E2): biochemical pActivity 6.28
- CDK5R1 (cyclin dependent kinase 5 regulatory subunit 1): cellular pActivity 6.81
- CAMK2B (calcium/calmodulin dependent protein kinase II beta): biochemical pActivity 4.91
- CDK4 (cyclin dependent kinase 4): inhibitor; biochemical pActivity 7.12
- CDK5 (cyclin dependent kinase 5): cellular pActivity 6.81
- CCNT1 (cyclin T1): cellular pActivity 5.4
